RFX8 (regulatory factor X8)
Homo sapiens, DoRothEA, low-confidence levels D and E

Confidence scale: A (highest, curated) to E (lowest, predicted from motifs or co-expression)

Confidence E, positive mode of regulation (185):
PRRX1, SLC4A5, SCARF2, SLC13A3, OLFML1, EEIG2, ANKRD36, ZNF26, TNFAIP2, KIF1C, EOLA2, DOCK6, PRTFDC1, GPR173, IDUA, LAMA4, ODF2L, RGS22, SEMA5A, NME8, CCDC191, PLK2, SLC23A2, ADAM28, STMN3,
EML3, NLRP1, TRAPPC6A, LRRC17, FMO1, GALNT12, SGSH, RBP5, DPY19L3, IL34, PAK3, HIC1, POLR2F, BEST4, PHLDB1, MLKL, RBIS, PRPH, THBS2, SEC14L2, PIEZO2, SAPCD1, CDH8, PARPBP, CDX1,
FAM3C, ISLR, CPNE5, KIAA1755, PCNX2, SLC25A37, PTK7, CNIH3, HMGA2, CORO7, LGALS3, EEF1AKMT2, MTHFD1L, DCHS1, IQSEC3, CRABP1, SFRP2, CAPN5, LUM, SLC8B1, COL15A1, CSMD3, UPP1, MUC1, RINT1,
HAAO, FCHSD1, PTHLH, MEI1, CIP2A, MCUB, ADAMTSL1, NLGN3, CLSTN3, PLD2, PARP14, IL15, SLC17A9, LSP1, MYL5, TTLL3, LIMA1, IL4I1, EME1, GRAMD1C, RHOJ, ODAD2, WDR54, AZIN2, CREG2,
UACA, CD47, LIMD2, ADAMTS14, PML, CCDC80, LZTS1, ZMYND15, MMP11, ADAM12, MSTO1, COL18A1, KIF21B, NLRP3, PTGES, SLC4A8, CLEC2D, STAT4, PCOLCE, MXRA8, COL5A2, STRADA, PSTPIP2, FAP, ANKDD1A,
TRPC1, PARP2, FBXO36, MOXD1, TRAF5, CA5B, TSHZ3, CYGB, CPXM1, IFI44L, DNAH1, ELK3, ZNF469, GSTM5, HAUS7, FCRL6, NPC2, PRDM5, GRM2, TDO2, CTHRC1, RHBDF1, MX2, STING1, SPHK1,
PRRX2, FRMD6, CCL19, IFI44, TREX2, DZIP1L, CCDC188, BDH2, PAQR6, SP140L, MRC2, DHRS12, TAF7L, GSAP, IL17RD, CFAP221, CFAP119, HGSNAT, GALNT16, PLEKHG2, POU2AF3, LY6E, PRRG3, ADAT2, HAPLN3,
CCL21, HDC, RCN3, CDH11, CENPH, CRABP2, CHAF1B, ALPK2, COL1A1, NAV3
